# axon terminus (GO:0043679)

Organism: Homo sapiens
Source: miEAA, GO Annotations indirect mature

microRNAs (294):
hsa-miR-1-3p, hsa-miR-100-3p, hsa-miR-101-3p, hsa-miR-103a-3p, hsa-miR-107, hsa-miR-1178-5p, hsa-miR-1207-5p, hsa-miR-1237-3p, hsa-miR-124-3p, hsa-miR-1248, hsa-miR-1255a, hsa-miR-1255b-5p, hsa-miR-1258, hsa-miR-125a-3p, hsa-miR-1262, hsa-miR-1281, hsa-miR-129-5p, hsa-miR-1293, hsa-miR-1296-3p, hsa-miR-1304-3p, hsa-miR-1305, hsa-miR-130a-3p, hsa-miR-130b-3p, hsa-miR-133a-3p, hsa-miR-145-3p,
hsa-miR-146a-3p, hsa-miR-1470, hsa-miR-149-3p, hsa-miR-151a-5p, hsa-miR-151b, hsa-miR-153-3p, hsa-miR-15a-5p, hsa-miR-15b-5p, hsa-miR-16-5p, hsa-miR-1825, hsa-miR-185-5p, hsa-miR-186-3p, hsa-miR-186-5p, hsa-miR-18a-3p, hsa-miR-18a-5p, hsa-miR-1908-5p, hsa-miR-1909-3p, hsa-miR-190a-3p, hsa-miR-195-5p, hsa-miR-199a-5p, hsa-miR-199b-5p, hsa-miR-19b-3p, hsa-miR-200c-3p, hsa-miR-204-5p, hsa-miR-21-5p,
hsa-miR-211-5p, hsa-miR-2113, hsa-miR-22-3p, hsa-miR-221-3p, hsa-miR-221-5p, hsa-miR-2276-5p, hsa-miR-2278, hsa-miR-26b-5p, hsa-miR-27a-3p, hsa-miR-27b-3p, hsa-miR-298, hsa-miR-3065-5p, hsa-miR-30a-5p, hsa-miR-3135a, hsa-miR-3148, hsa-miR-3150b-3p, hsa-miR-3154, hsa-miR-3161, hsa-miR-3165, hsa-miR-3175, hsa-miR-3176, hsa-miR-3183, hsa-miR-3185, hsa-miR-3190-3p, hsa-miR-3190-5p,
hsa-miR-3194-5p, hsa-miR-3202, hsa-miR-323a-5p, hsa-miR-331-3p, hsa-miR-335-5p, hsa-miR-33a-5p, hsa-miR-34b-3p, hsa-miR-34c-5p, hsa-miR-3606-3p, hsa-miR-3622a-5p, hsa-miR-363-5p, hsa-miR-3667-3p, hsa-miR-374a-5p, hsa-miR-376c-3p, hsa-miR-3922-3p, hsa-miR-3924, hsa-miR-3934-5p, hsa-miR-3978, hsa-miR-410-3p, hsa-miR-424-5p, hsa-miR-4256, hsa-miR-4257, hsa-miR-4281, hsa-miR-4282, hsa-miR-4287,
hsa-miR-4292, hsa-miR-4306, hsa-miR-4423-3p, hsa-miR-4428, hsa-miR-4433a-3p, hsa-miR-4436b-3p, hsa-miR-4437, hsa-miR-4455, hsa-miR-4469, hsa-miR-4476, hsa-miR-4483, hsa-miR-449b-3p, hsa-miR-451a, hsa-miR-4530, hsa-miR-4533, hsa-miR-4632-5p, hsa-miR-4641, hsa-miR-4644, hsa-miR-4651, hsa-miR-4659a-3p, hsa-miR-4659b-3p, hsa-miR-4667-3p, hsa-miR-4668-3p, hsa-miR-4669, hsa-miR-4674,
hsa-miR-4675, hsa-miR-4683, hsa-miR-4685-3p, hsa-miR-4690-3p, hsa-miR-4691-5p, hsa-miR-4699-3p, hsa-miR-4701-3p, hsa-miR-4713-5p, hsa-miR-4716-3p, hsa-miR-4722-5p, hsa-miR-4723-3p, hsa-miR-4723-5p, hsa-miR-4725-5p, hsa-miR-4728-5p, hsa-miR-4741, hsa-miR-4747-5p, hsa-miR-4750-3p, hsa-miR-4763-3p, hsa-miR-4766-5p, hsa-miR-4768-3p, hsa-miR-4768-5p, hsa-miR-4772-5p, hsa-miR-4773, hsa-miR-4775, hsa-miR-4784,
hsa-miR-4786-3p, hsa-miR-4789-3p, hsa-miR-483-5p, hsa-miR-494-3p, hsa-miR-495-3p, hsa-miR-497-5p, hsa-miR-5000-5p, hsa-miR-5008-5p, hsa-miR-500a-5p, hsa-miR-501-5p, hsa-miR-5010-3p, hsa-miR-5011-5p, hsa-miR-504-5p, hsa-miR-505-5p, hsa-miR-507, hsa-miR-512-3p, hsa-miR-513a-3p, hsa-miR-513a-5p, hsa-miR-513c-3p, hsa-miR-5193, hsa-miR-5196-5p, hsa-miR-5197-3p, hsa-miR-548ac, hsa-miR-548ae-3p, hsa-miR-548ah-3p,
hsa-miR-548aj-3p, hsa-miR-548am-3p, hsa-miR-548aq-3p, hsa-miR-548av-3p, hsa-miR-548bb-3p, hsa-miR-548d-3p, hsa-miR-548e-5p, hsa-miR-548h-3p, hsa-miR-548j-3p, hsa-miR-548x-3p, hsa-miR-548z, hsa-miR-557, hsa-miR-5582-5p, hsa-miR-5586-5p, hsa-miR-5685, hsa-miR-5688, hsa-miR-5693, hsa-miR-5698, hsa-miR-5699-5p, hsa-miR-581, hsa-miR-590-3p, hsa-miR-599, hsa-miR-608, hsa-miR-609, hsa-miR-6124,
hsa-miR-6132, hsa-miR-615-5p, hsa-miR-629-3p, hsa-miR-642a-5p, hsa-miR-6510-5p, hsa-miR-6512-3p, hsa-miR-652-5p, hsa-miR-655-5p, hsa-miR-663a, hsa-miR-6720-5p, hsa-miR-6721-5p, hsa-miR-6722-3p, hsa-miR-6731-5p, hsa-miR-6735-5p, hsa-miR-6736-5p, hsa-miR-6741-3p, hsa-miR-6741-5p, hsa-miR-6742-3p, hsa-miR-6742-5p, hsa-miR-6743-3p, hsa-miR-6744-5p, hsa-miR-6745, hsa-miR-6749-3p, hsa-miR-6756-5p, hsa-miR-6766-5p,
hsa-miR-6769a-3p, hsa-miR-6769b-3p, hsa-miR-6772-5p, hsa-miR-6776-5p, hsa-miR-6785-5p, hsa-miR-6787-5p, hsa-miR-6791-3p, hsa-miR-6791-5p, hsa-miR-6792-3p, hsa-miR-6794-5p, hsa-miR-6795-5p, hsa-miR-6801-5p, hsa-miR-6809-3p, hsa-miR-6817-3p, hsa-miR-6822-3p, hsa-miR-6825-5p, hsa-miR-6828-5p, hsa-miR-6829-3p, hsa-miR-6832-3p, hsa-miR-6833-3p, hsa-miR-6835-3p, hsa-miR-6836-5p, hsa-miR-6838-5p, hsa-miR-6845-3p, hsa-miR-6847-5p,
hsa-miR-6849-3p, hsa-miR-6867-3p, hsa-miR-6868-3p, hsa-miR-6868-5p, hsa-miR-6870-5p, hsa-miR-6873-3p, hsa-miR-6873-5p, hsa-miR-6875-3p, hsa-miR-6876-5p, hsa-miR-6879-5p, hsa-miR-6880-5p, hsa-miR-6882-3p, hsa-miR-6883-5p, hsa-miR-6887-5p, hsa-miR-6888-5p, hsa-miR-6892-3p, hsa-miR-6894-5p, hsa-miR-7-5p, hsa-miR-7106-5p, hsa-miR-7110-3p, hsa-miR-7111-5p, hsa-miR-7113-3p, hsa-miR-7154-3p, hsa-miR-7515, hsa-miR-758-3p,
hsa-miR-759, hsa-miR-760, hsa-miR-764, hsa-miR-765, hsa-miR-766-5p, hsa-miR-7704, hsa-miR-7843-5p, hsa-miR-7847-3p, hsa-miR-7977, hsa-miR-8057, hsa-miR-8071, hsa-miR-8073, hsa-miR-8075, hsa-miR-8080, hsa-miR-874-5p, hsa-miR-93-3p, hsa-miR-9500, hsa-miR-96-5p, hsa-miR-98-5p
